Organism: Aspergillus nidulans FGSC A4
Source: Gene Ontology annotations
Aspect: biological process
Evidence codes: IEA electronic annotation

Genes annotated directly (1):
- ANIA_07554 (oxidative DNA demethylase): involved in, IEA

Further genes annotated to more specific terms (45):
- ANIA_04965 (CCR4-NOT core subunit CDC39)
- ANIA_07746 (protein dcp1)
- ANIA_00819 (putative BAP31 domain protein)
- LSM4
- ANIA_04510 (protein fbxA)
- ANIA_02751 (protein pat1)
- ANIA_10719 (U4/U6-U5 snRNP complex subunit LSM6)
- ANIA_02965 (protein cdhA)
- npr3
- cpcB (guanine nucleotide-binding protein subunit beta)
- ANIA_06587 (mRNA-binding protein PUF3)
- ANIA_02213 (proteasome regulatory particle base subunit RPT2)
- ANIA_01982 (WD40 repeat domain-containing protein)
- ANIA_01545 (protein phosphatase 2A regulatory subunit CDC55)
- ANIA_02080 (translation termination factor GTPase eRF3)
- kin28 (TFIIH complex serine/threonine-protein kinase subunit KIN28)
- cdcA (phosphoprotein phosphatase CDC14)
- ANIA_03369 (protein clrB)
- vts1
- ANIA_04518 (WD repeat protein)
- cyaA
- ANIA_07748 (protein cutA)
- ANIA_00767 (putative small nuclear ribonucleoprotein (LSM7))
- ANIA_05898 (CCR4-NOT core subunit CDC36)
- ANIA_01521 (DNA-directed RNA polymerase II subunit RPB7)
- ANIA_06590 (putative GTPase activating protein (Tsc2))
- ANIA_00814 (protein cdc20)
- ANIA_07628 (CCR4-NOT core DEDD family RNase subunit POP2)
- ANIA_04585 (uncharacterized protein)
- hulA
- esa1
- ANIA_09467 (protein phosphatase 2A regulatory subunit RTS1)
- ANIA_07492 (putative mRNA decapping hydrolase)
- pan2
- ANIA_10010 (decapping enzyme complex catalytic subunit DCP2)
- ANIA_05808 (protein clrA)
- iml1 (GTPase-activating protein IML1)
- ccr4
- pan3
- ANIA_03669 (CCR4-NOT core subunit CAF40)
- rpt1 (proteasome regulatory particle base subunit RPT1)
- ANIA_09090 (RNA-binding protein rrmA)
- ANIA_10228 (CCR4-NOT core ubiquitin-protein ligase subunit MOT2)
- ANIA_07298 (endonuclease/exonuclease/phosphatase family protein)
- ANIA_07474 (putative RNA binding protein Jsn1)

GO term: positive regulation of catabolic process
Any process that activates or increases the frequency, rate or extent of the chemical reactions and pathways resulting in the breakdown of substances.
Identifier: GO:0009896
Synonyms: positive regulation of breakdown; positive regulation of catabolism; positive regulation of degradation; up regulation of catabolic process; up-regulation of catabolic process; upregulation of catabolic process
Parent terms: is a positive regulation of metabolic process; is a regulation of catabolic process
Regulates: positively regulates catabolic process
Child terms with annotated genes: positive regulation of autophagy (10); positive regulation of protein catabolic process (8); RNA destabilization (24); positive regulation of mRNA catabolic process (26); positive regulation of trehalose catabolic process (1); positive regulation of hemicellulose catabolic process (1); positive regulation of cellulose catabolic process (2)
